MP:0006254 thin cerebral cortex
Mus musculus, Enrichr library MGI Mammalian Phenotype 2017

Set type: genes associated with a phenotype

Genes (62):
Kif20b, Gli3, Cdon, Bbs1, L1cam, Bbs7, Arl6, Pomgnt1, Foxg1, Arhgap5, Mcph1, Lrrtm1, Pex13, Frs2, Dnaaf2, Sema3a, Ophn1, Ccno, Wasf1, Dmrta2, Zic2, Polb, Hap1, Dnah5, Rps7,
Clp1, Aspm, Bicd2, Braf, Ppt1, Fgf2, Dscam, Wdr62, Katnb1, Tubb2b, Asns, Pcdh9, Lig4, B4galt2, Nrdc, Cdk5rap2, Cep63, Bbs2, Jam3, Bbs4, Wdfy3, Marcksl1, Magoh, Pdcd6ip, Mkks,
Arhgap33, Xrcc4, Prrt2, Gnb1, Kif14, Hydin, Disc1, Lamc1, Egfr, Fzd3, Sox11, Pcnt
